GO term: positive regulation of receptor signaling pathway via JAK-STAT
Species: Macaca mulatta
Database: Gene Ontology annotations
Description: Any process that activates or increases the frequency, rate or extent of the JAK-STAT signaling pathway activity.
Identifier: GO:0046427
Synonyms: up regulation of JAK-STAT cascade; up-regulation of JAK-STAT cascade; upregulation of JAK-STAT cascade
Parent terms: is a regulation of receptor signaling pathway via JAK-STAT; is a positive regulation of receptor signaling pathway via STAT
Regulates: positively regulates cell surface receptor signaling pathway via JAK-STAT
Aspect: biological process
Evidence codes: IBA biological aspect of ancestor; IEA electronic annotation; ISS sequence or structural similarity

Genes annotated directly (1):
- LEP (leptin): involved in, IBA; IEA; ISS

Genes annotated directly: involved in, IEA (14):
CAMK2A, CRLF3, HES1, USP1, CYP1B1, EP300, HES5, WDR48, IL5, IL10RA, NOTCH1, ERBB4, IL6, IFNL1

Genes annotated directly: involved in, IBA (8):
CSH2 CSH3 CSH4 GH1 GHR GHV IL7R LOC718474

Genes annotated directly: involved in, IBA; IEA (4):
- KIT (KIT proto-oncogene, receptor tyrosine kinase)
- IL26 (interleukin 26)
- IL10 (interleukin 10)
- PRL (prolactin)
